# plasma membrane (part 7 of 7)

Organism: Mus musculus
Source: Gene Ontology annotations
Aspect: cellular component
Further genes annotated only to more specific terms: 619
Evidence codes: EXP inferred from experiment; IBA biological aspect of ancestor; IC inferred by curator; IDA direct assay; IEA electronic annotation; IGI genetic interaction; IMP mutant phenotype; IPI physical interaction; ISA sequence alignment; ISM sequence model; ISO sequence orthology; ISS sequence or structural similarity; NAS non-traceable author statement; TAS traceable author statement

The membrane surrounding a cell that separates the cell from its external environment. It consists of a phospholipid bilayer and associated proteins.

Genes annotated directly: is active in, IBA | located in, IEA, continued:
Or5b124, Or5aq6, Vmn1r1, Or5b24, Or5p58, Vmn2r29, Or5bb10, Vmn1r112, Prex1, Or4c109, Or5bb12, Vmn2r111, Or7g21, Or7e168, Or2at1, Vmn2r36, Or10ak11, Vmn2r63, Or10ad1, Or9g3, Or5m8, Gpr18, Vmn2r78, Or2z9, Vmn1r118,
Or8b37, Or52e7, Or1e22, Or5m10, Or10g9b, Or2y11, Lin7a, Vmn1r126, P2ry2, Or13a18, Or6c204, Baiap2l2, Fnbp1l, Or10ag52, Or1o1, Or4x11, Vmn1r167, Cldn24, Vmn1r13, Or7e176, Or7g30, Or4a79, Or13p3, Adra1d, Or5p63,
Or6c76, Pilrb2, Fat3, Or8g21, Or8b12b, Or4k37, Or5b117, Or55b3, Or5h22, Or4c15, Vmn2r115, Vmn2r39, Or4c15b, Or51a10, Vmn1r119, Or52n2b, Or5d40, Or4f52, Or7a38, Or56b34, Or4f15, Or2b28, Or6c38, Gpr173, Pcdhb18,
Or4c10b, Or2t49, Vmn2r5, Or4c108, Or7g22, Gpr33, Vmn2r65, Or5k1b, Vmn2r93, Or4f4b, Or8d1, Or6c33, Ntsr2, Or10d4b, Or7g34, Or4p22, Opcml, Vmn2r70, Or2g7, Or51f1, Vmn1r151, Or8g20, Or5b12, Or10ag2, Megf6,
Or5af1, Or5h26, Or9s14, Or51a6, Or4f14d, Vmn1r149, Or5m11b, Or5b118, Or4a47, Or1o11, Or2k2, Or4c124, Or8k32, Or6c209, Or5m5, Or2aj6, Or6c203, Or7e173, Vmn2r17, Or10g7, Or10g9, Or8c11, Or2d2b, Or4p20, Or6b6,
Or52b3, Vmn1r117, Or5w12, Ano3, Or10d5j, Vmn1r160, Or4b1d, Or2r11, Or3a1b, Or4f61, Or8c13, Or14j2, Or8g27, Or5w14, Or1e32, Lrrtm3, Or5p4, Or5b96, Cldn34b1, Or4d10, Or1o4, Or2b7, Or13a19, Or4k48, Vmn2r8,
Or2y6, Rras, Or4z4, Or7h8, Or10g3b, Or5m12, Or7g32, Or10a49, Vmn2r38, Or51l4, Or52n2, Or11n2, Rgma, Or8c16, Or51f5, Or8b39, Or2y17, Vmn2r98, Or12k7, Gpr149, Vmn2r130, Brs3, Or1p1, Or56a4, Or1e23,
Or4a76, Or7d10, Or4f14b, Taar4, Or4c12b, Or51f2, Or8k28, Or14j4, Vmn2r48, Vmn1r54, Or8d6, Or51f23, Or8g30, Vmn2r18, Or5k1, Or9i16, Or13a25, Or5w18, Or2ag13, Or2v1, Tmc6, Or8b46, Or4a2, Or7a36, Or7g20,
Or51b6, Fat2, Or8h9, Or52z1, Vmn1r116, Or5p6, Or2aa1, Or5p68, Or51b17, Vmn2r20, Or8h7, Atp1a4, Or5b99, Or52e4, Or6d14, Vmn2r116, Npbwr1, Or2h2c, Or4c122, Or4c104, Or5t18, Or5k15, P2ry4, Tmprss11a, Or5d43,
Or8k41, Or2t6, Vmn2r76, Or52e19, Pram1, Vmn1r45, Ly6g2, Or52b4i, Cd300e, Or5m9, Or5d14, Or5ak24, Or2n1e, Vmn1r69, Or4c1, Vmn2r90, Or13a22, Or2f1, Or9q1, Or5b3, Or9i2, Or10ab4, Or9i1, Mrgprg, Vmn2r83,
Vmn1r53, Or2ak7, Vmn2r85, Or9s18, Vmn1r64, Or5d45, Rhof, Or10ag56, Or10d1b, Or5p5, Vmn2r94, Arrb1, Or2y1c, Or8b41, Or10j2, Or8u9, Vmn2r97, Or14a256, Fat4, Or2ag1b, Or8b36, Or8b3, Or2a54, Or6c69c, Or51v14,
Or5d3, Slc27a5, Or5b104, Or52d3, Vmn2r106, Or52e8, Vmn1r86, Or6c68, Or5ac23, Or1b1, Vmn2r74, Or2d3, Or52r1c, Or1e1, Or3a10, Or5d20, Hrh3, Or4c101, Or51b4, Or4c99, Or1j18, Or14c45, Or10a2, Or10d4, Or13p4,
Or9e1, Slc16a14, Syk, Or8c18, Or7c19, Ly6l, Epha6, Hrh2, Tmc8, Vmn2r28, Or5p56, Vmn1r47, Or52n4, Or2ag1, Qrfpr, Or4a74, Vmn2r12, Vmn2r19, Or5ac20, Or52a20, Vmn2r114, Or2aj5, Or8b1c, Or4p8, Or6c69b,
Or4a69, Or8c9, Or1e19, Ly6h, Vmn2r72, Cldn34c5, Vmn2r91, Or4f58, Or8c15, Or7g12, Mal2, Or5w1, Or5ap2, Or8b42, Plxna3, Or6b13, Or12e9, Or10d5, Or2ag20, Or5g27, Or8b9, Or6c8b, Or11q2, Ntm, Vmn1r129,
Or4c120, Or10ag59, Vmn1r91, Vmn1r123, Ly6a, Or8b101, Or2h1, Or4c112, Or8c8, Or5w16, Pilra, Vmn1r224, Pcdhb8, Or4l1, Or6c214, Or8b53, Or8b57, Ralgps2, Or1j12, Or7g29, Or1af1, Or6d12, Vmn2r100, Or4c11b, Or10g1b,
Or3a1c, Or8d23, Or8b3b, Or7g27, Or52n2c, Or5m9b, Tmc7, Or8b48, Vmn1r175, Or6c1b, Mpdz, Cd300c, P2ry6, Or2r3, Or10a3n, Or4b1b, Or8b54, Or8i2, Rxfp4, Gsg1l, Or5a1, Or10d1, Or5b107, Or52s1b, Or51i1,
Or51a39, Or2t48, Or6c74, Or10ab5, Or14a258, Or8g35, Or8k24, Or2y1f, Tnfrsf22, Vmn1r207, Oscar, Or1l8, Or4k49, Or5b112, Or4c126, Or2d3b, Rxfp1, Or1j14, Or4f59, Or6y1, Or52z15, Or52a33, Vmn2r55, Or10g3, Vmn1r42,
Or5w20, Fes, V1ra8, Or1j17, Or8b12c, Or6c66b, Or7g17, Or6c219, Vmn1r169, Vmn2r92, Or5ak20, Or1f12, Or6c3b, Or9k2b, Vmn1r50, Or4c58, Sstr4, Or6c202, Or6c212, Or5ak25, Vmn1r44, Or4a67, Or5b111, Or56b1b, Vmn1r125,
Or13a27, Or56b2, Plppr4, Or8g28, Or4g17, Tmprss11f, Or6b3, Or4c100, Or5p73, Or1e16, Or52h1, Or2d3c, Vmn1r68, Or51a25, Or51t4, Or13a21, Vangl1, Or2p2, Vmn2r15, Plxnb3, Or8g23, Or9s27, Or7e177, Or5m13b, Or6c70,
Vmn1r71, Or14p1, Or10q1, Vmn1r48, Or5p52, Or8k30, Or1aa2, Vmn2r26, Or1e30, Vmn2r4, Or7e174, Or1n2, Or4f6, Or8g24, Or7e170, Or10u4, Or1e31, Or8g2b, Or5p61, Epha10, Vmn1r88, Or10ag60, Or52z12, Vmn1r174, Or2y1b,
Or8k23, Or14c39, Or4c110, Or5i1, Or6aa1, Or2y16, Vmn1r178, Or5ae1, Lrrtm1, Gpr17, Ephb6, Or2ag2, Or2ag19, Or6b2b, Or12e1, Or6c2b, Vmn2r86, Vmn2r95, Or1j16, Or10ak14, Slc22a19, Or8k27, Or14a257, Vmn2r75, Or5be3,
Or6s1, Or13c25, Vmn1r77, Or8k40, Or6e1, Or6c216, Tln2, Or2y10, Or4k51, Slc16a5, Slc7a13, Or10ak13, Or5k17, Or5w10, Cdhr4, Or6f2, Vmn1r2, Or10w1, Vmn1r204, Cd300ld2, Or8k3b, Or1ak2, Eras, Vmn1r62, Vmn2r102,
Paqr7, Cldn23, Vmn2r33, Or2d2, Or5w19, Vmn1r49, Or4f56, Vmn1r157, Gpr150, Or14j5, Or2t43, Or4k41, Or2o1, Or2a20, Or9g8, Or1j1, Or4k38, Or4f57, Or13ae2, Or5b12b, Or5ac17, Vmn2r25, Or14a260, Or5ac22, Or8b52,
Or9s23, Or4c105, Vmn1r124, Vmn2r117, Or7g23, Tspan10, Or7g25, Or1e17, Or4k47, Vmn2r67, Or52e15, Or4k2, Slc22a8, Or8b44, Or52d1, Or52h9, Or51d1, Or5d35, Prlhr, Or51ab3, Ly6f, Or51a43, Or1l4, Or4c111, Or6b9,
Or8g37, Vmn1r52, Or8g54, Or4f14c, Or14c43, Or10h5, Or1j20, Or5al5, Or4a72, Or2ag18, Or8k38, Vmn2r44, Rxfp3, Gpr52, Trip10, Or10w3, Vmn1r209, Vmn2r13, Or2a56, Or4f62, Or4k1, Or5d36, Vmn1r115, Or8b50, Or5t15,
Or4a70, Vmn1r113, Vmn2r62, Or2ak5, Rab3a, Il17rd, Or5t16, Or4c102, Or4k15c, Or51e1, Or6b1, Or6c76b, Vmn1r183, Or8h10, Vmn2r103, Or10g6, Or8d2, Or5p50, Or6c88, Or4c113, Rab8b, Ncr1, Or2f2, Vmn2r30, Or51ai2,
Or5k3, Vmn2r45, Plcd3, Or7a37, Or2z2, Or13c3, Vmn1r176, Or8d4, Or4a27, Vmn1r41, Or8g33, Or12k5, Or4c107, Or52h2, Vmn1r90, Or12e7, Or4d10c, Or51aa2, Plekha2, Or4k36, Rab3b, Vmn1r104, Cysltr2, Or11l3, Gpr21,
Or4p23, Vmn2r96, Lypd5, Folr2, Or2y1, Or6c206, Or52z14, Or4c115, Or5p69, Or1ad6, Eps15l1, Or5h23, Or9r3, Or5b97, Syt8, Or5a21, Or7e169, Gm14496, Or5h19, Or1m1, Chrm1, Or8b51, Or7g33, Or7g19, Or2a7,
Or8g19, Prokr1, Or8k20, Or5m13, Or8g34, Or51af1, Or1e26, Or4f54, Or5b98, Tas1r2, Or51l14, Ly6g, Or8b47, Or8b35, Or5a3, Or5b120, Or9i1b, Pcdh11x, Or10ac1, Vmn1r173, Or4c11c, Slc16a13, Slc27a6, Or52p2, Or52b4,
Vmn2r16, Or5l13, Or5b109, Gnrhr, Vmn1r37, Or52a5, Or5as1, Tspan17, Or2b4, Or2y1e, Fpr-rs4, Or4c31, Or4c3d, Tyro3, Or55b4, Or51g2, Or2y14, Cntn5, Efna4, Galr3, Or6c201, Or10d4c, Or10a48, Or51aa5, Or8g18,
Or5p72, Or2ag17, Vmn2r10, Or51i2, Il1rap, Vmn1r25, Vmn1r257, Vmn2r22, Or10ag58, Or7a39, Or6x1, Or13l2, Or14c40, Vmn2r113, Vmn2r80, Or10p22, Or4a78, Or7e178, Efna3, Pcdh20, Or6c205, Or2n1b, Or8b12i, Gpr119, Or1l4b,
Or8u8, Or8k33, Or1j11, Or51k1, Or13a24, Cldn34c2, Or51k2, Or10a3m, Vmn1r179, Rhod, Vmn1r60, Or4x13, Or52b1, Or5al1, Or10a3b, Or8b40, Or5k14, Or10d3, Or8d2b, Or2w1, Or55b10, Or10ag54, Or7a42, Or5b122, Or5h17,
Or10ag53, Or3a4, Or10v5, Or8g55, Or52r1b, Or51f1e, Or5w22, Or4a15, Or52e8b, Or4c103, Myo1f, Slc4a9, Or5d39, Or5ak23, Or4a80, Vmn2r87, Or4f7, Cldn34c4, Or2y8, Or13n4, Or10q3, Or8s16, Or8g32, Or5g26, Vmn2r79,
Vmn1r31, Or6c75, Or2w4, Or1j19, Or4c119, Or4d1, Vmn2r37, Vmn2r2, Or8s8, Or2d36, Or5ac21, Or5p60, Or13a20, Or14j6, Vmn2r129, Or6f1, Cdc42se1, Or5ac15, Vmn1r103, Or2t47, Plcd1, Or5k8, Or2z8, Pcdhb10, Dtna,
Or1e29, Or52e3, Vmn2r109, Or4c12, Pth2r, Or2w2, Vmn2r53, Vmn2r82, Or56a41, Or8b43, Vmn1r121, Vmn1r120, Or6n1, Or14j10, Vmn2r27, Or5b101, Or51f1d, Or9m1b, Or8k18, Or2y12, Or52b2, Vmn2r124, Tmprss9, Or6c5c, Ros1,
Or2t26, Or2t35, Or52e5, Or8g36, Or4k52, Vmn2r40, Slc16a8, Or2j3, Vmn1r142, Vmn1r158, Or5p55, Or4c35, Or4k40, Or2y1d, Or5al6, Or6d15, Or2q1, Vmn2r1, Vmn1r43, Or2ag12, Or3a1, Or4c106, Or5p79, Or2t44, Rab3d,
Or5t17, Or8k16, Slc6a20a, Or2a5, Vmn1r194, Or7g28, Or4d11, Vmn2r41, Or6c1, Or7e165, Or52a5b, Or52ab7, Vmn2r23, Or8k53, Lrrtm4, Or5m11, Or8k39, Or8g53, Or4c127, Vmn2r31, Rab40c, Or4p21, Gpr12, Or4l15, Or51q1c,
Vmn2r56, Or2n1d, Or1j13, Vmn2r57, Or1x6, Or9g19, Or5ac16, Tnfrsf19, Or10al2, Vmn2r73, Or6d13, Or2ah1, Or5p51, Or4p7, Or4n4, Or1q1, Or51a7, Lpar2, Or10v1, Cd300lb, Or6c210, Vmn2r68, Or9g4, Or8b1, Or8g50,
Ltb4r1, Slc22a20, Or51b6b, Ifitm10, Or13a28, Or7g26, Or4c114, Or10ak9, Or2f1b, Or51v8, Vmn2r112, Or10al3, Vmn1r238, Qrfprl, Or4k35, Cldn34c3, Fpr-rs3, Vmn1r55, Or2b11, Or5j3, Or1e35, Or2v2, Cldn34d, Npy5r, Or2av9,
Or10n1, Or8h6, Or6c8, Or4k6, Vmn2r3, Or52ad1, Or51s1, Or2ak4, Or5t7, Or4k5, Or5bs2, Vmn1r159, Blk, Lsamp, Or12k8, P2ry13, Or4a39, Or4a81, Or1o2, Or8j3b, Or4a71, Or11m3, Lypd3, Vmn2r66, Or9r7,
Or2t1, Vmn2r88, Or4x6, Or4a73, Vmn2r7, Vmn2r121, Or8g17, Or1p1c, Or5g25, Vmn2r32, Or4k44, Or7a35, Or4g16, Or2g1, Or6c211, Vmn1r20, Vmn2r99, Or51h5, Or56b1, Vmn1r101, Cd300lf, Vmn2r107, Or51a8, Or2h1b, Or2b2b,
Sema4g, Ralgps1, Or1e33, Or2l5, Or6c35, Or4c11, Irs4, Gucy2g, Or5ak4, Vmn1r46, Vmn1r57, Or5g29, Or6c5b, Or5af2, Or2y3, Or8b1b, Vmn1r34, Or5w1b, Or8b49, Or10c1, Or5al7, Il1r2, Or12e10, Vmn2r54, Vmn1r128,
Cdhr17, Or5p57, Or5d41, Or6c7, Gpr6, Or10h1, Or4k42, Or4a68, Or13p10, Or9i14, Lgr6, Vmn1r72, Or1f19, Vmn2r104, Vmn1r223, Or6b2, Or4d10b, Or52e19b, Or8j3, Or7e166, Vmn1r221, Samt3, Or7g35, Or8b8, Il17re,
Or5b108, Or5ac25, Or1e1f, Vmn2r49, Or2w1b, Or5b102, Or10a4, Vmn1r3, Vmn2r6, Or5p64, Or2w3b, Vmn2r60, Or4s2, Fyb2, Gpr141, Vmn2r71, Vmn1r168, Or7g16, Or6c3, Or5ae2, Or5b106, Chrne, Or8k37, Pcdh17, Or2a52,
Or51ag1, Vmn1r58, Vmn1r170, Or8b38, Or7g31, Or1ad1, Or1i2, Vmn1r59, Or1o3, Or4p4, Or8k22, Or6c69, Vmn1r10, Or6c2, Or4f14, Or52ae7, Or5l14, Or1j15, Or51g1, Or10ak16, Or5p53, Or13d1, Or5p62, Or9k7, Or9m2,
Or9g4b, Vmn1r79, Or2aj4, Or12e14, Or10g1, Vmn1r127, Or8k3, Or6c215, P2ry14, Vmn2r51, Cnnm3, Or14c41, Or5aq7, Or5aq1b, Or2y13, Or4g7, Sema6c, Or5aq1, Or2g25, Mras, Tmc3, Or8g26, Or4a66, Vmn2r110, Vmn1r12,
Or5ac24, Or5t9, Or7d9, Or14j3, Or1j10, Or1e34, Vmn1r184, Or2ag15, Or1n1b, Or4b12, Or2w3, Or5d37, Vmn2r11, Gpr3, AU018091, Or14j8, Or4k77, Or10h28, Or5ak22, Or2t46, Celsr3, Or1ad8, Or6c66, Marveld1, Or4k45,
Or52x1, Vmn1r29, Or5m3, Or1ab2, Amer3, Vmn2r84, Or6c207, Or10am5, Or8g4, Vmn2r50, Or7d11, Or10s1, Rab3c, Or8g2, Vmn1r152, Or4c118, Or8g51, Fer, Or7r1, Or4f53, Or1e25, Or2d4, Vmn2r105, Tmprss11d, Or7a41,
Cldn34a, Or7e175, Or4c125, Or12e13, Or2ak6, Or5v1b, Chrm5, Vmn2r14, Tmc4, Or5p1, Or2ad1, Cldn22, Vmn1r177, Or1j21, Or14a259, Or4p18, Vmn2r77, Or52a24, Or1n1, Mrgprh, Vmn2r101, Stxbp5, Or5b119, Or13a26, Or2l13,
Rhog, Or1j4, Or52n5, Or10ad1b, Or8c20

Genes annotated directly: is active in, IBA | located in, IEA; ISO (175):
Abhd17a, Adap1, Add2, Adgre5, Alpi, Ankrd27, Ano5, Ano8, Antxr2, Anxa3, Anxa4, Aplp1, Arc, Arhgap15, Asap2, Atp12a, Atp6v0a1, Atp6v0a4, Atp8b4, Avpr1a, Avpr1b, Axl, Baiap2l1, Cckar, Cdc42ep2,
Cdc42ep3, Cdc50a, Ceacam2, Celsr1, Chrm4, Cldn12, Cldn13, Cldn17, Clmb, Cnnm4, Cnrip1, Cntn2, Cobl, Corin, Dapp1, Ddr2, Dgkk, Dgkz, Diras1, Dpp4, Drd5, Ece1, Eda2r, Eepd1, Efnb3,
Ehbp1, Ehd3, Emp1, Emp3, Epb41l2, Epb41l3, Epn1, F2rl1, F2rl3, Fam171a1, Fgfr2, Flot2, Fnbp1, Fpr3, Fzd2, Gabrg1, Gapt, Glp2r, Glra2, Gpr160, Gprc5c, Grb14, Hck, Hcls1, Hmox2,
Il1rl1, Itpr2, Itpr3, Kel, Kir3dl1, Lair1, Lat2, Lax1, Lilra6, Lin7c, Lpar3, Lpar6, Lrp12, Ltb4r2, Mal, Marcksl1, Mc5r, Meltf, Mmp16, Mpig6b, Mpzl1, Mrap, Mrap2, Mrgprf, Ms4a8a,
Mtnr1a, Myadm, Nf2, Nmbr, Nmur2, Nos1, Npy2r, Olr1, Or10p1, Or2at4, Or6c6, Or6c6c, Osbpl7, Pacsin1, Pacsin3, Paqr8, Pik3c2b, Pip4k2b, Pip5k1c, Pira12, Pira13, Pira2, Pkp2, Plcd4, Plscr3,
Prss8, Ptafr, Ptch2, Ptgfr, Ptgir, Ptk2b, Ptprr, Rap2a, Rap2b, Rap2c, Rapgef6, Raph1, Reps1, Rhoq, Rnd1, Scube3, Sema6b, Sema6d, Siglecg, Sipa1l3, Slc10a1, Slc11a1, Slc15a1, Slc26a8, Slc28a2b,
Slc30a2, Slc30a4, Slc35g1, Slc44a4, Slc4a2, Slc5a12, Slc5a2, Slc5a4a, Snx4, Sorbs1, Styk1, Syt7, Tbxa2r, Tec, Tln1, Tlr7, Tmem198, Tmem233, Tmprss11g, Tmprss5, Treml1, Tspan14, Tspan9, Txk, Utrn

Genes annotated directly: is active in, IEA; ISO | located in, ISS; IEA; ISO (5):
Gfra3, Nod1, Itga2b, Ap2a1, Itgax

Genes annotated directly: is active in, ISO (6):
Csf2rb, Fgl1, Il5ra, Itgad, Siglecl2, Slc12a2

Genes annotated directly: located in, IEA; ISO (317):
AA986860, Abca12, Abca6, Abra, Actl6a, Ahnak2, Ajap1, Alox8, Angpt1, Ankib1, Ankra2, Apold1, Araf, Arhgap19, Arhgap22, Arhgap5, Arhgef15, Arhgef26, Arhgef5, Armh1, Asgr2, Asph, Atg3, Atp1b3, Atp2b3,
Atp5f1b, Atp5po, Atp6v1d, B2m, Bag4, Bambi, Basp1, Blnk, Brca1, C1qbp, C1qtnf1, C2cd2l, Cachd1, Caskin2, Cavin2, Ccdc124, Ccdc70, Ccdc93, Ccr4, Ccr5, Cd109, Cd200r1, Cd55, Cd55b, Cd84,
Cdc42bpb, Cdh15, Cdk5r2, Cfap410, Cflar, Chmp1a, Chmp1b, Chmp2a, Chmp3, Chmp4c, Chmp5, Chmp6, Chmp7, Cldn20, Clec2e, Clec2f, Clec2g, Clec2i, Clec4a1, Clec4a2, Clec4a3, Clec4a4, Clec4b1, Clec4b2, Col17a1,
Col6a2, Cpm, Cpped1, Csf1, Csnk1d, Ctsg, Cul7, Cxcr2, Dapk1, Dct, Ddi2, Dgkq, Diaph3, Dok2, Dok3, Drc4, Eno1, Eno2, Eno3, Enox1, Enox2, Epm2a, Erbin, Esr1, Evi2a,
F11r, Fadd, Fasl, Fbxl2, Fcer2a, Fcgr1, Fcnb, Fermt2, Fgd1, Fgf10, Flnb, Fmnl3, Gbp2b, Gja5, Gjc2, Glo1, Gm5849, Gngt1, Golph3, Got2, Gp2, Gpc1, Gpd1l, Gpr142, Gpr63,
Gpsm1, Grb7, Gsn, Gtse1, Gypc, Harbi1, Hax1, Hdac11, Hmgcs1, Igsf8, Il13, Il13ra1, Il21, Il21r, Il3ra, Ilk, Ing2, Inpp5e, Itga4, Itgb4, Kank1, Kansl2, Kcne5, Kcnip3, Kcnk12,
Kcnmb2, Kcnmb3, Kcnv1, Klk7, Klrc1, Klrc2, Lamtor1, Laptm5, Lipe, Lipi, Lman2, Lpp, Lpxn, Lratd2, Lrfn2, Lrfn3, Lrp5, Lrrc26, Ly9, Lypd10, Lypd11, Lypd6, Macf1, Magi1, Map1b,
Map2k1, Map3k7, Mapk8ip1, Mapre1, Mcc, Mdga2, Mgrn1, Mgst2, Mien1, Mif, Misp, Msln, Mtfr1, Muc1, Mvb12b, Myo10, Myzap, Nae1, Nap1l2, Napa, Napg, Ncam2, Nckap1l, Ndrg1, Neu1,
Nhsl3, Niban2, Nid2, Nisch, Nktr, Nmt1, Nrsn2, Ocrl, Olfm4, Pak4, Pakap, Pard3, Pard6a, Parva, Parvb, Pcdhgb2, Pcsk9, Pdap1, Pde4a, Pde9a, Pdzd2, Phldb2, Pkn1, Plaa, Plcb4,
Pole, Pon2, Ppfibp1, Ppp2r5a, Prkar2a, Prkar2b, Prkce, Prrt1, Pskh1, Psmc5, Ptpn4, Ptprh, Rab25, Ranbp9, Rara, Rasal3, Rc3h1, Rccd1, Rgs8, Rigi, Rnf146, Rps3, Rrp12, Ryr1, S100a3,
S100a6, S100a9, Scel, Sdc2, Sde2, Sipa1l1, Slc12a7, Slc17a6, Slc34a2, Slc50a1, Slco1a4, Slco1a6, Slco1a7, Slco1a8, Slco3a1, Slco5a1, Smpd1, Snap91, Snf8, Sntg2, Snx5, Spg11, Sppl3, Ssh1, Stab2,
Stambp, Stbd1, Stk17b, Stx18, Sympk, Tbc1d10a, Tbc1d10b, Tbc1d10c, Tbc1d30, Tfr2, Timd5, Timd6, Tm2d3, Tm4sf1, Tm4sf20, Tmem127, Tmem47, Tmem67, Tnfsf13b, Tradd, Traf6, Traip, Tsg101, Ttc17, Tub,
Txndc11, Ube2c, Usp14, Usp6nl, Vil1, Vma22, Vps28, Vps36, Vps37b, Wwp1, Xpc, Yod1, Ywhah, Zbtb33, Zdhhc22, Zfp655, Zfp804a

Genes annotated directly: is active in, IBA | located in, TAS; IEA (28):
- Or6ae1 (olfactory receptor family 6 subfamily AE member 1)
- Or52ab4 (olfactory receptor family 52 subfamily AB member 4)
- Or10ak7 (olfactory receptor family 10 subfamily AK member 7)
- Or9q2 (olfactory receptor family 9 subfamily Q member 2)
- Or51m1 (olfactory receptor family 51 subfamily M member 1)
- Or2a25 (olfactory receptor family 2 subfamily A member 25)
- Or8a1b (olfactory receptor family 8 subfamily A member 1B)
- Slc39a5 (solute carrier family 39 (metal ion transporter), member 5)
- Or52p1 (olfactory receptor family 52 subfamily P member 1)
- Gem (GTP binding protein overexpressed in skeletal muscle)
- Or2l13b (olfactory receptor family 2 subfamily L member 13B)
- Or5b21 (olfactory receptor family 5 subfamily B member 21)
- Or8b55 (olfactory receptor family 8 subfamily B member 55)
- Efna2 (ephrin A2)
- Ntrk3 (neurotrophic tyrosine kinase, receptor, type 3)
- Or8b56 (olfactory receptor family 8 subfamily B member 56)
- Or7a40 (olfactory receptor family 7 subfamily A member 40)
- Or7c70 (olfactory receptor family 7 subfamily C member 70)
- Or5j1 (olfactory receptor family 5 subfamily J member 1)
- Trpm5 (transient receptor potential cation channel, subfamily M, member 5)
- Or8k1 (olfactory receptor family 8 subfamily K member 1)
- Or5t5 (olfactory receptor family 5 subfamily T member 5)
- Sema7a (sema domain, immunoglobulin domain (Ig), and GPI membrane anchor, (semaphorin) 7A)
- Or5bh3 (olfactory receptor family 5 subfamily BH member 3)
- Or2w6 (olfactory receptor family 2 subfamily W member 6)
- Cntn1 (contactin 1)
- Or2bd2 (olfactory receptor family 2 subfamily BD member 2)
- Or13p5 (olfactory receptor family 13 subfamily P member 5)

Genes annotated directly: is active in, IBA | located in, ISO (58):
Abcg3, Afdn, Ank1, Aoc1l1, Aoc1l2, Bin2, Bmx, Cabp1, Cd46, Cdc42ep1, Cdc42ep4, Clta, Cr1l, Dnm2, Duox2, Enah, Epb41, Epb41l1, Ggt7, Grap2, Gucy2d, Homer3, Ifitm6, Ifitm7, Kcnh8,
Lamp3, Lcp1, Lilra5, Lst1, Ms4a4a, Nexn, Oscp1, Palld, Pip4k2c, Pls1, Pls3, Plscr2, Ptk6, Pvrig, Rab3gap2, Sh3d19, Siglecf, Sirpb1c, Slc14a2, Slc22a21, Slc26a7, Slc41a3, Slc48a1, Slc5a1, Slc5a3,
Slc7a14, Sptan1, Stau1, Stx2, Tbc1d2, Tspan4, Vamp7, Vldlr

Genes annotated directly: located in, ISS; IEA (62):
Abhd2, Alkal1, Ap2s1, Bltp1, Bltp2, Cacng6, Caln1, Ccr9, Cd244a, Ceacam5, Cyld, Dio3, Elapor2, Emcn, Ereg, Frem2, Fxyd4, Gdf5, Grk2, Guca1b, Hspa8, Itln1, Itlnb, Itprip, Kcnd1,
Kcnf1, Kcng1, Lmbrd2, Muc4, Naalad2, Nipal4, Nme1, Pik3ip1, Pik3r5, Plaat3, Rab29, Rab39b, Rab4b, Rab9, Racgap1, Ripk1, Rock2, Sdk1, Sdk2, Slc12a4, Slc12a9, Slc17a8, Snx20, Spns2, Tapbpl,
Tmed1, Tmem147, Tmem151b, Tmem161b, Tmem182, Tmem59, Tmprss4, Traf4, Treh, Washc2, Xpnpep2, Zp1

Genes annotated directly: is active in, IBA | located in, ISO; IEA (13):
Abcc6, Arrdc2, Cabp2, Cd38, Chrna9, Cnksr2, Gucy2f, Hjv, Ptprcap, Skap2, Stx3, Trdn, Tspan1

Genes annotated directly: located in, IEA; ISS; ISO (6):
Dsg1c, Dsc2, Cdh26, Dsc1, Dsg4, Dsg2

Genes annotated directly: located in, TAS (29):
- Aph1c (aph1 homolog C, gamma secretase subunit)
- Cacna2d2 (calcium channel, voltage-dependent, alpha 2/delta subunit 2)
- Cacnb2 (calcium channel, voltage-dependent, beta 2 subunit)
- Cacnb3 (calcium channel, voltage-dependent, beta 3 subunit)
- Cdo1 (cysteine dioxygenase 1, cytosolic)
- Dio2 (deiodinase, iodothyronine, type II)
- Dlk1 (delta like non-canonical Notch ligand 1)
- Exoc2 (exocyst complex component 2)
- Exoc4 (exocyst complex component 4)
- Exoc6 (exocyst complex component 6)
- Exoc8 (exocyst complex component 8)
- Gnat2 (G protein subunit alpha transducin 2)
- Gnat3 (G protein subunit alpha transducin 3)
- Ighv3-6 (immunoglobulin heavy variable 3-6)
- Igkc (immunoglobulin kappa constant)
- Igkv6-17 (immunoglobulin kappa variable 6-17)
- Iglc2 (immunoglobulin lambda constant 2)
- Iglc3 (immunoglobulin lambda constant 3)
- Itga1 (integrin alpha 1)
- Kcnmb1 (potassium large conductance calcium-activated channel, subfamily M, beta member 1)
- Ncan (neurocan)
- Pde6b (phosphodiesterase 6B, cGMP, rod receptor, beta polypeptide)
- Pde6g (phosphodiesterase 6G, cGMP-specific, rod, gamma)
- Robo2 (roundabout guidance receptor 2)
- Slit1 (slit guidance ligand 1)
- Slit2 (slit guidance ligand 2)
- Slit3 (slit guidance ligand 3)
- Tmie (transmembrane inner ear)
- Trappc4 (trafficking protein particle complex 4)

Genes annotated directly: is active in, IBA; ISO | located in, IEA (24):
- Adcyap1r1 (adenylate cyclase activating polypeptide 1 receptor 1)
- Adrb3 (adrenergic receptor, beta 3)
- Il1r1 (interleukin 1 receptor, type I)
- Mrgpra1 (MAS-related GPR, member A1)
- Mrgpra2a (MAS-related GPR, member A2A)
- Mrgpra2b (MAS-related GPR, member A2B)
- Mrgpra3 (MAS-related GPR, member A3)
- Mrgpra4 (MAS-related GPR, member A4)
- Mrgpra5 (MAS-related GPR, member A5)
- Mrgpra6 (MAS-related GPR, member A6)
- Mrgpra7 (MAS-related GPR, member A7)
- Mrgpra8 (MAS-related GPR, member A8)
- Mrgpra9 (MAS-related GPR, member A9)
- Mrgprb2 (MAS-related GPR, member B2)
- Mrgprx2 (MAS-related GPR, member X2)
- Or5an1 (olfactory receptor family 5 subfamily AN member 1)
- Or5an11 (olfactory receptor family 5 subfamily AN member 11)
- Or5an1b (olfactory receptor family 5 subfamily AN member 1B)
- Or5an1c (olfactory receptor family 5 subfamily AN member 1C)
- Or5an9 (olfactory receptor family 5 subfamily AN member 9)
- Ptger1 (prostaglandin E receptor 1 (subtype EP1))
- Ptger4 (prostaglandin E receptor 4 (subtype EP4))
- Sectm1a (secreted and transmembrane 1A)
- Siglec1 (sialic acid binding Ig-like lectin 1, sialoadhesin)

Genes annotated directly: located in, ISO; IEA (9):
Abca3, Cep112, Gapvd1, Jade1, Maf1, Ncf1, Nsf, Rundc3a, Zan

Genes annotated directly: is active in, ISO | located in, IEA; ISO (5):
- Ccr1l1 (C-C motif chemokine receptor 1 like 1)
- Timd4 (T cell immunoglobulin and mucin domain containing 4)
- Cd3d (CD3 antigen, delta polypeptide)
- Cd3g (CD3 antigen, gamma polypeptide)
- Arrb2 (arrestin, beta 2)

Genes annotated directly: is active in, IBA; IEA; ISO | located in, IEA (8):
Vipr2 Cnr2 Npy1r Gdpd5 Ptger2 Grm2 Gpr19 Ghsr

Genes annotated directly: is active in, IBA; ISO | located in, ISS; IEA; ISO (31):
Adra1a Sucnr1 Aplnr Tirap Mapkap1 Tmprss2 Pi4ka Mc4r Gpr15 Aoc2 Opn3 Adgrd1 Gpbar1 Ifnar2 Acvrl1 Adra2a Bmpr1a Klrd1 S1pr1 Diras2 Oxtr Avpr2 Oxgr1 Hcar2 Mc1r
Gpr65 Adra1b Adra2b Gpr55 Taar5 Gpr4

Genes annotated directly: located in, TAS; IEA; ISO (13):
- Adam12 (ADAM metallopeptidase domain 12)
- Cdh8 (cadherin 8)
- Dner (delta/notch-like EGF repeat containing)
- Gnao1 (guanine nucleotide binding protein, alpha O)
- Gnb1 (guanine nucleotide binding protein (G protein), beta 1)
- Il12rb2 (interleukin 12 receptor, beta 2)
- Itga2 (integrin alpha 2)
- Itga8 (integrin alpha 8)
- Jup (junction plakoglobin)
- Lta (lymphotoxin A)
- Ltbr (lymphotoxin B receptor)
- Ncam1 (neural cell adhesion molecule 1)
- Ptprt (protein tyrosine phosphatase receptor type T)

Genes annotated directly: located in, TAS; ISS; IEA; ISO (13):
Abcb1a, Aph1a, Cacna1h, Capn1, Capn2, Cxcr3, Gfra1, Gnai2, Gnai3, Il2rb, Psenen, Ptcra, Sdc3

Genes annotated directly: colocalizes with, ISS; IEA; ISO (4):
- Kif14 (kinesin family member 14)
- Ptpn1 (protein tyrosine phosphatase, non-receptor type 1)
- Rab10 (RAB10, member RAS oncogene family)
- Sod1 (superoxide dismutase 1, soluble)

Genes annotated directly: is active in, IBA | located in, ISS; IEA (26):
Akp3 Asic4 Bdkrb1 Best2 Calhm4 Chrnb3 Gabra3 Gpr151 Hycc2 Kcnh7 Nptn Otop2 Ptk2 Rab40b Rab5c Rac3 Slc16a4 Slc5a9 Taar2 Taar3 Taar7a Taar7b Trpc7 Ttc7 Unc13a
Vcam1

Genes annotated directly: is active in, IBA | located in, TAS; ISS; IEA; ISO (7):
- Mrc1 (mannose receptor, C type 1)
- Abcg2 (ATP binding cassette subfamily G member 2 (Junior blood group))
- Kras (Kras proto-oncogene, GTPase)
- Trpc3 (transient receptor potential cation channel, subfamily C, member 3)
- Exoc1 (exocyst complex component 1)
- Mpp1 (membrane protein, palmitoylated)
- Mas1 (MAS1 proto-oncogene, G protein-coupled receptor)

Genes annotated directly: is active in, IBA; ISO | located in, IEA; ISO (7):
- Cd72 (CD72 antigen)
- Apobr (apolipoprotein B receptor)
- Chrna3 (cholinergic receptor, nicotinic, alpha polypeptide 3)
- Adra2c (adrenergic receptor, alpha 2c)
- Grm4 (glutamate receptor, metabotropic 4)
- Dusp22 (dual specificity phosphatase 22)
- Selplg (selectin, platelet (p-selectin) ligand)

Genes annotated directly: is active in, IBA; IEA; ISO | located in, ISS; IEA; ISO (5):
- C5ar1 (complement component 5a receptor 1)
- Cckbr (cholecystokinin B receptor)
- Mc2r (melanocortin 2 receptor)
- Rras2 (RAS oncogene related 2)
- Scn2b (sodium channel, voltage-gated, type II, beta)

Genes annotated directly: is active in, IBA | located in, IEA; ISS; ISO (21):
Rhd, P2rx1, Drd4, Adgrb2, Slc6a2, Tacr3, Slc6a4, Cdhr5, Rhag, Apcdd1, Adgrb3, Tacr2, Cdhr2, Epha1, Slc6a8, Epha2, Flt1, Tacr1, Hvcn1, Slc6a11, Tmprss11b

Genes annotated directly: is active in, IBA | located in, ISS; ISO; IEA (4):
Myo1b Trpv5 Cd34 Slc7a9

Genes annotated directly: is active in, IBA | located in, TAS (7):
- Cd99 (CD99 antigen)
- Cnga4 (cyclic nucleotide gated channel alpha 4)
- Cntnap1 (contactin associated protein-like 1)
- Dcc (DCC netrin 1 receptor)
- Flt3 (FMS-like tyrosine kinase 3)
- Mrc2 (mannose receptor, C type 2)
- Syt5 (synaptotagmin V)

Genes annotated directly: is active in, IBA; ISO | located in, ISS; IEA (8):
Cr2 Taar8a Vipr1 Taar7f Taar8c Taar7e Mrgprx1 Taar7d

Genes annotated directly: colocalizes with, IEA; ISO (6):
Csnk2b, Wwox, Ywhae, Aip, Sdr16c5, Rasal1

Genes annotated directly: is active in, IBA | located in, TAS; IEA; ISO (4):
- Kit (Kit proto-oncogene receptor tyrosine kinase)
- Neo1 (neogenin)
- Nras (Nras proto-oncogene, GTPase)
- Rasgrp1 (RAS guanyl releasing protein 1)

Genes annotated directly: is active in, IBA; IEA; ISO | located in, ISS; IEA (6):
- C3ar1 (complement component 3a receptor 1)
- Htr3a (5-hydroxytryptamine (serotonin) receptor 3A)
- Icam1 (intercellular adhesion molecule 1)
- Ninj2 (ninjurin 2)
- Slc1a4 (solute carrier family 1 (glutamate/neutral amino acid transporter), member 4)
- Tmem81 (transmembrane protein 81)

Genes annotated directly: is active in, IEA; ISO (9):
- Pik3c3 (phosphatidylinositol 3-kinase catalytic subunit type 3)
- Clu (clusterin)
- Lgals1 (lectin, galactose binding, soluble 1)
- Spaca6 (sperm acrosome associated 6)
- Inhba (inhibin beta-A)
- Pgr (progesterone receptor)
- Inha (inhibin alpha)
- Smad7 (SMAD family member 7)
- Ptpn6 (protein tyrosine phosphatase, non-receptor type 6)

Genes annotated directly: located in, ISS; ISO (18):
Myo16 Sephs1 Fcna Mapk3 Rab26 Stab1 Flna Rnpep Slc17a3 Miga1 Pick1 Flcn Lancl1 Mapk1 Marchf1 Ank3 Septin5 Mcoln2

Genes annotated directly: is active in, IEA; ISO | located in, ISS; IEA (5):
- Il13ra2 (interleukin 13 receptor, alpha 2)
- Itgal (integrin alpha L)
- Itpripl1 (inositol 1,4,5-triphosphate receptor interacting protein-like 1)
- Pdcd1lg2 (programmed cell death 1 ligand 2)
- Slc35f2 (solute carrier family 35, member F2)

Genes annotated directly: is active in, IBA; ISO (7):
Cblb, Mrgprb1, Mrgprb3, Mrgprb4, Mrgprb5, Mrgprb8, Tlr5

Genes annotated directly: is active in, IBA | located in, ISO; ISS; IEA (5):
Dgkd, Sit1, Adap2, Arrdc3, Slc22a16

Genes annotated directly: is active in, ISS; IEA; ISO | located in, ISS; IEA (4):
Mtor Ripk2 Gpr68 Rictor

Genes annotated directly: is active in, ISO | located in, ISO (9):
- Cd209a (CD209a antigen)
- Cd209e (CD209e antigen)
- Unc93a2 (unc-93 homolog A2)
- Trbc1 (T cell receptor beta, constant region 1)
- Cd209c (CD209c antigen)
- Cd209b (CD209b antigen)
- Cd209d (CD209d antigen)
- Trbc2 (T cell receptor beta, constant 2)
- Abca2 (ATP-binding cassette, sub-family A member 2)

Shown not to apply (7):
- Reep6 (receptor accessory protein 6): located in, IDA PMID:24098485
- Reep2 : located in, IDA PMID:24098485
- Reep1 (receptor accessory protein 1): located in, IDA PMID:24098485
- Lancl1 : located in, ISS
- Aqp5 : located in, IDA PMID:16107722
- Aqp11 : located in, IDA PMID:16107722
- Mcoln2 : is active in, IBA

Complexes and other annotated entities (26):
- Amiloride-sensitive sodium channel complex, alpha-beta-gamma: located in, NAS PMID:24419567
- Amyloid-beta protein 40 complex: located in, NAS PMID:18568035
- Amyloid-beta protein 40 oligomeric complex: located in, NAS PMID:18568035
- Amyloid-beta protein 40/42 complex: located in, NAS PMID:18568035
- Amyloid-beta protein 40/42 oligomeric complex: located in, NAS PMID:18568035
- Amyloid-beta protein 42 complex: located in, NAS PMID:18568035
- Amyloid-beta protein 42 oligomeric complex: located in, NAS PMID:18568035
- Annexin A2 - S100-A10 complex: located in, IDA PMID:3126079
- CD8alpha-alpha complex: located in, IDA PMID:22081144
- CD8alpha-beta complex: located in, IDA PMID:22081144
- Gamma-secretase complex, Aph1a-Psen2 variant: located in, ISS
- Gamma-secretase complex, Aph1b-Psen1 variant: located in, ISS
- Gamma-secretase complex, Aph1b-Psen2 variant: located in, ISS
- Interleukin-12-receptor complex: located in, NAS PMID:8943050
- Interleukin-23-receptor complex: located in, NAS PMID:11114383
- Membrane attack complex: located in, NAS PMID:30552328
- NLGN1(+SSA+SSB) - NRXN1-beta(-SS4) complex: located in, NAS PMID:18084303
- NLGN1(-SSA-SSB) - NRXN1-beta(-SS4) complex: located in, NAS PMID:18084303
- NMDA receptor complex, GluN1-GluN2A-GluN2B: located in, ISS
- NMDA receptor complex, GluN1-GluN2C: located in, ISS
- NMDA receptor complex, GluN1-GluN2D: located in, ISS
- Prolow-density lipoprotein receptor-related protein 1 complex: located in, NAS PMID:26005850
- TGF-beta-1-TGFR complex: located in, NAS PMID:20207738
- TGF-beta-2-TGFR complex: located in, NAS PMID:20207738
- TGF-beta-3-TGFR complex: located in, NAS PMID:18243111
- VPS4A/B complex: located in, NAS PMID:19234443

Identifier: GO:0005886
Synonyms: cell membrane; cellular membrane; cytoplasmic membrane; plasmalemma
Parent terms: is a membrane; part of cell periphery
Child terms with annotated genes: cornified envelope (66); immunological synapse (53); phagocytic cup (35); external side of plasma membrane (490); cytoplasmic side of plasma membrane (183); lateral plasma membrane (82); extrinsic component of plasma membrane (131); leading edge membrane (212); cell trailing edge membrane (2); growth cone membrane (9); sarcolemma (186); cell body membrane (41); tetraspanin-enriched microdomain (10); sperm plasma membrane (24); plasma membrane region (1599); plasma membrane protein complex (658); apical plasma membrane urothelial plaque (4)
